efemp2
Homo sapiens, Harmonizome dataset GeneRIF Biological Term Annotations

EGF containing fibulin-like extracellular matrix protein 2. A large number of extracellular matrix proteins have been found to contain variations of the epidermal growth factor (EGF) domain and have been implicated in functions as diverse as blood coagulation, activation of complement and determination of cell fate during development. The protein encoded by this gene contains four EGF2 domains and six calcium-binding EGF2 domains. This gene is necessary for elastic fiber formation and connective tissue development. Defects in this gene are cause of an autosomal recessive cutis laxa syndrome. Alternatively spliced transcript variants have been identified for this gene. [provided by RefSeq, Jan 2011] (NCBI Entrez Gene Database, 30008)

Set type: biological term
Association: gene-biological term associations from literature-supported statements describing functions of genes
Measurement: association by literature curation

Genes (2):
- CTNNB1 (catenin beta 1)
- EFEMP2 (EGF-like fibulin extracellular matrix protein 2)
